Curated Gene Ontology annotations of one organism
Evidence codes: IDA direct assay; IPI physical interaction; ISS sequence or structural similarity

symbiont-mediated suppression of host JAK-STAT cascade via inhibition of STAT2 activity (biological process, GO:0039564)
- P/V (Non-structural protein V): involved in, IDA PMID:16051811

symbiont-mediated suppression of host cytoplasmic pattern recognition receptor signaling pathway via inhibition of MDA-5 activity (biological process, GO:0039554)
- P/V: involved in, IDA PMID:15563593

viral budding from plasma membrane (biological process, GO:0046761)
- F (Fusion glycoprotein F0): involved in, IDA PMID:20181696
- M (Matrix protein): involved in, IDA PMID:11907235
- HN (Hemagglutinin-neuraminidase): involved in, IDA PMID:20181696

GTPase activity (molecular function, GO:0003924)
- L (RNA-directed RNA polymerase L): enables, ISS

exo-alpha-sialidase activity (molecular function, GO:0004308)
- HN: enables, ISS

identical protein binding (molecular function, GO:0042802)
- HN: enables, IPI with UniProtKB:P04850 PMID:15893670; enables, IPI with UniProtKB:P04850 PMID:22949640

protein binding (molecular function, GO:0005515)
- P/V: enables, IPI with UniProtKB:P52630 PMID:16227264; enables, IPI with UniProtKB:Q16531 PMID:16227264; enables, IPI with UniProtKB:Q96C10 PMID:19403670

ubiquitin-like ligase-substrate adaptor activity (molecular function, GO:1990756)
- P/V: enables, IDA (part of symbiont-mediated suppression of host JAK-STAT cascade via inhibition of STAT2 activity; has input UniProtKB:P42224; directly positively regulates cullin family protein binding) PMID:16051811

Organism: Simian virus 5 (strain W3)
